ribonucleoprotein complex biogenesis
Danio rerio, Gene Ontology annotations

A cellular process that results in the biosynthesis of constituent macromolecules, assembly, and arrangement of constituent parts of a complex containing RNA and proteins. Includes the biosynthesis of the constituent RNA and protein molecules, and those macromolecular modifications that are involved in synthesis or assembly of the ribonucleoprotein complex.

Identifier: GO:0022613
Synonyms: ribonucleoprotein complex biogenesis and assembly; RNA-protein complex biogenesis
Parent terms: is a cellular component biogenesis
Child terms with annotated genes: protein-RNA complex assembly (79); ribosome biogenesis (133); ribosomal large subunit biogenesis (33); ribosomal small subunit biogenesis (42)
Aspect: biological process
Evidence codes: IEA electronic annotation

Genes annotated directly (1):
- naf1 (nuclear assembly factor 1 homolog (S. cerevisiae)): involved in, IEA

Further genes annotated to more specific terms (197):
aatf, airim, ak6, bms1, bop1, brix1, c1d, celf1, celf2, celf3a, celf3b, celf4, clp1, coil, crnkl1, cul4a, cul4b, dcaf13, ddx10, ddx21, ddx46, ddx52, ddx55, dimt1l, dis3,
dkc1, dlx2a, efl1, eif2s3, eif3a, eif3ba, eif3c, eif3d, eif3ea, eif3eb, eif3f, eif3g, eif3ha, eif3hb, eif3i, eif3jb, eif3k, eif3l, eif3m, eif6, eral1, esf1, exosc1, exosc10, exosc2,
exosc9, fbxw11a, fdxacb1, ftsj3, gar1, gemin2, gemin6, gemin7, gnl3, gtpbp10, heatr1, imp3, khdc4, kri1, krr1, las1l, lsg1, lsm6, ltv1, luc7l, lyar, mak16, malsu1, mdn1, mettl17,
mettl25b, mettl5, mphosph10, mrm1, mrm2, mterf4, mtg1, mtg2, ngdn, nhp2, nip7, nmd3, nob1, noc2l, noc4l, nol10, nol11, nol6, nol9, nom1, nop10, nop16, nop2, nop53, nopchap1,
npm1a, npm1b, nsa2, nsun5, nsun6, nucleolin, nup88, pak1ip1, pdcd11, pes1, pih1d1, pih1d2, pin4, pno1, polr1d, pop5, prmt7, prpf18, prpf31, prpf39, prpf6, prpf8, puf60a, puf60b, ran,
rbfa, rbis, rexo1, rexo4, riok2, rpf1, rpl35, rplp0, rps15a, rps21, rps28, rps3a, rps4x, rps7, rps8a, rpsa, rpusd1, rpusd2, rpusd4, rrp1, rrp15, rrp36, rrp8, rrp9, rsl24d1,
rsrp1, ruvbl1, ruvbl2, sart3, sbds, scaf11, sdad1, sde2, sf3b1, sfswap, shq1, si:ch211-114c17.1, si:ch211-220i18.4, si:dkey-251i10.3, si:dkey-86e18.1, si:dkeyp-104f11.2, smn1, snrnp200, snrpc, snrpe, snrpg, srpk2, srpk3, tarbp2, tfb1m,
tma16, trnau1apa, trnau1apb, tsr1, tsr2, tssc4, u2af2a, urb1, urb2, usp4, utp15, utp23, utp25, wdr12, wdr18, wdr36, wdr75, xpo1a, yju2, zgc:152968, znf574, znf622
